Debromohymenialdisine
Homo sapiens, DSigDB

Evidence: PubChem bioassay activity

Targets (4):
- CLK3 (CDC like kinase 3)
- CSNK1G1 (casein kinase 1 gamma 1)
- CSNK1G2 (casein kinase 1 gamma 2)
- MAP3K5 (mitogen-activated protein kinase kinase kinase 5)
